Set: oprm1
Species: Homo sapiens
Database: Harmonizome dataset GeneRIF Biological Term Annotations
Description: opioid receptor, mu 1. This gene encodes one of at least three opioid receptors in humans; the mu opioid receptor (MOR). The MOR is the principal target of endogenous opioid peptides and opioid analgesic agents such as beta-endorphin and enkephalins. The MOR also has an important role in dependence to other drugs of abuse, such as nicotine, cocaine, and alcohol via its modulation of the dopamine system. The NM_001008503.2:c.118A>G allele has been associated with opioid and alcohol addiction and variations in pain sensitivity but evidence for it having a causal role is conflicting. Multiple transcript variants encoding different isoforms have been found for this gene. Though the canonical MOR belongs to the superfamily of 7-transmembrane-spanning G-protein-coupled receptors some isoforms of this gene have only 6 transmembrane domains. [provided by RefSeq, Oct 2013] (NCBI Entrez Gene Database, 4988)
Set type: biological term
Association: gene-biological term associations from literature-supported statements describing functions of genes
Measurement: association by literature curation

Genes (20):
COMT BDNF POMC DRD2 CLDN14 OPRD1 OPRK1 CACNA2D2 FKBP1A GABRB2 OPRM1 SLC6A3 IGF1 CYP2B6 EGFR CREB1 ABCB1 CRHBP UGT2B7 GABRA6
